Gene list: PMC8390679-41467 2021 25186 MOESM5 ESM.xlsx-ISL1-Unnamed 2 ISL1
Species: Homo sapiens
Database: Enrichr library Rummagene transcription factors
Study: PMC8390679
Set type: gene sets mined from supplementary tables of open-access papers
Resource: https://rummagene.com/

Genes (69):
ACVR2B, MTUS1, KLF5, KRT7, DDX50, PHF3, ADNP, SGK1, FN1, TGFB3, CABYR, AGAP1, PIGV, LDB1, PIEZO1, KIAA1217, ELK3, ZNF76, IRF6, RAB3IP, GALNT11, BEND5, CCDC186, EPAS1, UBE2H,
DAAM1, DLK1, GLI3, PIAS1, DENND4C, PRRG1, AMOTL2, MSH3, PRTG, PPM1J, FAT1, MINK1, FANCI, TMEM94, EFNA1, RAPGEF4, RASL11B, PLP1, WWC1, DLX5, NCAM2, GRHL2, MYH9, MDK, MYCN,
NECTIN2, PIK3CD, NETO2, NLK, PBX1, SPAG4, NEDD9, SORL1, PENK, ATP12A, CCND2, NCK2, SLC12A2, PROM1, SPSB3, KYNU, BMAL1, RARA, FOXP1
